Organism: Aspergillus nidulans FGSC A4
Source: Gene Ontology annotations
Aspect: cellular component
Evidence codes: IBA biological aspect of ancestor; IEA electronic annotation

Genes annotated directly (6):
- ANIA_05164: part of, IBA; IEA
- ANIA_04468: part of, IEA
- ANIA_04730: part of, IEA
- ANIA_07701: part of, IBA; IEA
- rsm25: part of, IBA; IEA
- ANIA_05203: part of, IEA

Genes annotated directly: part of, IBA (15):
ANIA_06564 ANIA_07699 ANIA_04613 ANIA_00142 ANIA_04611 ANIA_00470 ANIA_03173 ANIA_05978 ANIA_03744 ANIA_10161 ANIA_06039 ANIA_10091 ANIA_04251 ANIA_01954 ANIA_07449

GO term: mitochondrial small ribosomal subunit
The smaller of the two subunits of a mitochondrial ribosome.
Identifier: GO:0005763
Synonyms: mitochondrial ribosomal small subunit complex; mitochondrial ribosomal SSU complex
Parent terms: is a organellar small ribosomal subunit; is a mitochondrial protein-containing complex; part of mitochondrial ribosome
